Organism: Homo sapiens
Source: Enrichr library ARCHS4 TFs Coexp
Set type: genes whose expression correlates most with the named gene across public RNA-seq samples
Resource: http://amp.pharm.mssm.edu/archs4

Genes (299):
NAA50, SMC1A, CYP51A1, BBS2, CCSAP, AASDHPPT, AHCTF1, XPO5, SKIC3, COPS2, UBXN7, SLF2, HAUS6, HEPN1, GNAI3, SERBP1, BUB1, UBA2, RIF1, NONO, FBXO21, DST, UBQLN1, SMARCA5, KIF11,
CPSF6, YES1, NUDT21, NCKAP1, EIF3E, XRCC6, DDX46, EXO1, MTX3, ZRANB2, GAS2L3, RACGAP1, DCTN4, PDS5A, DEPDC1, BTF3L4, YWHAE, PALS1, FBXW11, CCT3, SEPTIN2, LANCL1, EID1, PLS3, NUP188,
EPB41L5, YEATS2, ST13, ZNF85, SS18, PAICS, ZNF770, DHX9, RLF, PIK3C2A, TWF1, RBM12, RB1CC1, NCR3LG1, CCT5, XPOT, ICE1, KDM1A, ZNF24, TOMM20, TPX2, ATF7IP, EPRS1, NUP205, QSER1,
USP1, BICD1, CLOCK, LDHB, RAD21, FEM1C, LRRC58, TSN, CCT7, ZKSCAN8, PTP4A1, FRS2, ZNF300, ZMYM4, CHM, DNM1L, TNPO1, PRMT5, HSPA9, CCT2, CCT8, CBX5, WDR36, AC005189.6, MBTPS2,
NAP1L1, SLC3A2, RBAK, HSP90AB1, NUFIP2, ZNF460, ROCK2, ATP5F1B, SYNCRIP, CKAP5, TMPO, HEATR1, CDK5RAP1, LRPPRC, PPP2CA, CEP170, SMARCA1, HECTD2, ZBTB33, VPS35, NUP133, PRKDC, RBM39, SETD2, FUBP1,
BUB1B, TEAD1, ANKRD17, OLA1, CTDSPL2, HUWE1, EIF4B, THRAP3, KLHL15, MPDZ, HECTD1, OXCT1, SKP1, CLTC, BLTP3B, NCBP1, OPA1, ASXL3, BTBD1, RYK, KIF5B, CASD1, PKN2, RAB5A, HACD3,
ZNF711, MAPK6, PJA2, LRP6, SMAD5, CCT6A, KIF20A, HLTF, MATR3, RNMT, CSNK2A1, MSH6, SACS, TASOR2, CTPS1, PTPN11, CSDE1, SMC3, HNRNPU, POLR3B, CTNNAL1, ARHGAP11A, TPR, USP37, SMC4,
LARS1, SRPK1, CASC3, EIF2S1, LARP4, ACSL3, COPS3, G3BP2, CCT4, SGCB, RANBP2, WDR35, API5, RND3, SAE1, TP53BP1, NUP58, GOPC, PANK3, EIF4G2, PRPF40A, FAM169A, CANX, IARS1, MSH2,
NOLC1, RAN, MIER3, FBXO28, AGPS, ZDBF2, PPME1, TAF2, ATAD1, NUP155, ACBD3, URB2, MTNAP1, STRAP, CHD8, HNRNPC, APC, ILF2, TUBB, RLIM, PSMD12, METTL18, DDX21, URI1, SCAPER,
DHX15, MARCHF7, ABCE1, ARHGAP21, WDR43, WDR48, HSPA8, CD2AP, OCRL, CNOT1, RBM27, NUP153, USO1, RARS1, SRP9, G3BP1, PTGES3, CLIC4, PAIP1, JADE3, ETF1, SOCS4, GMPS, ARHGAP12, TARS1,
AQR, BMS1, PRMT3, ANAPC1, COG5, KIFBP, PAPOLA, RLIG1, BDP1, TSR1, SUPT16H, PLRG1, GART, MORF4L1, DDX3X, IPO7, PARP1, YWHAQ, KIF23, TCP1, BAZ1B, XRCC5, ZNF146, EML5, XPO1,
RFWD3, ARPP19, ANLN, HSPD1, CAMSAP2, PPAT, HNRNPR, EIF4G3, GARS1, IPO5, SRSF1, PUM1, CSE1L, SPAG9, ASPM, FUBP3, CRKL, RRN3, ZNF189, BCLAF1, DMTF1, KPNB1, NEMP1, CHML

Gene set: ZFR human tf ARCHS4 coexpression
